# frontotemporal dementia and/or amyotrophic lateral sclerosis 7

Organism: Homo sapiens
Source: GenCC gene-disease validity submissions

Genes (1):
- CHMP2B (charged multivesicular body protein 2B): moderate (autosomal dominant, Ambry Genetics); definitive (autosomal dominant, ClinGen) PMID:16041373 PMID:16807408; strong (autosomal dominant, Genomics England PanelApp); limited (autosomal dominant, Labcorp Genetics (formerly Invitae)) PMID:16807408 PMID:20352044; 1 more

Identifier: MONDO:0010936
